Organism: Homo sapiens
Source: Orphanet rare diseases and associated genes

Associated genes (10):
- ACTN1 (actinin alpha 1): disease-causing germline mutation(s), PMID:23434115
- GFI1B (growth factor independent 1B transcriptional repressor): disease-causing germline mutation(s), PMID:23927492
- GP1BA (glycoprotein Ib platelet subunit alpha): disease-causing germline mutation(s), PMID:21933849
- GP1BB (glycoprotein Ib platelet subunit beta): disease-causing germline mutation(s), PMID:28064200
- ITGA2B (integrin subunit alpha 2b): disease-causing germline mutation(s), PMID:21454453
- ITGB3 (integrin subunit beta 3): disease-causing germline mutation(s), PMID:18065693 PMID:19336737
- TPM4 (tropomyosin 4): disease-causing germline mutation(s) (loss of function), PMID:28134622
- TRPM7 (transient receptor potential cation channel subfamily M member 7): disease-causing germline mutation(s), PMID:27020697
- TUBA8 (tubulin alpha 8): disease-causing germline mutation(s), PMID:34704371
- TUBB1 (tubulin beta 1 class VI): disease-causing germline mutation(s), PMID:18849486

Disease: Autosomal dominant macrothrombocytopenia
A rare isolated constitutional thrombocytopenia characterized by abnormally large platelets.
Identifier: ORPHA:140957
Parent terms: is a Isolated hereditary giant platelet disorder
